Denys-Drash Syndrome
Homo sapiens, Harmonizome dataset DisGeNET Gene-Disease Associations

An autosomal dominant disease that is characterized by the association of diffuse mesangial sclerosis (DMS), male pseudohermaphroditism with a 46,XY karyotype, and nephroblastoma that derives_from an abnormality in the WT1 gene (Wilms' tumor suppressor gene). (Human Disease Ontology, DOID_3764)

Link: https://www.disgenet.org/browser/0/1/0/C0950121
Set type: disease
Association: gene-disease associations curated from genetic association studies
Measurement: genetic association by data aggregation from genome-wide association and other genetic association studies

Genes (14):
- FN1 (fibronectin 1)
- NR5A1 (nuclear receptor subfamily 5 group A member 1)
- WT1 (WT1 transcription factor)
- EGF (epidermal growth factor)
- ACTB (actin beta)
- PDGFA (platelet derived growth factor subunit A)
- VEGFA (vascular endothelial growth factor A)
- TNF (tumor necrosis factor)
- EGFR (epidermal growth factor receptor)
- GRM5 (glutamate metabotropic receptor 5)
- PKD2 (polycystin 2, transient receptor potential cation channel)
- AFP (alpha fetoprotein)
- PAX2 (paired box 2)
- VDR (vitamin D receptor)
